microRNA set: enterobactin binding (GO:1903981)
Species: Homo sapiens
Database: miEAA, GO Annotations indirect mature

microRNAs (2):
hsa-miR-492, hsa-miR-138-5p
